Organism: Drosophila melanogaster
Source: Gene Ontology annotations
Aspect: biological process
Evidence codes: IBA biological aspect of ancestor; IEA electronic annotation; IMP mutant phenotype; ISS sequence or structural similarity

Genes annotated directly (2):
- ry (rosy): involved in, IMP PMID:18657538
- mino (minotaur): involved in, ISS; IBA

Genes annotated directly: involved in, IEA (5):
FIG4 Gpdh3 Gpdh2 Gpdh1 fab1

Further genes annotated to more specific terms (122):
CG17026, CG9389, PIG-X, fwd, sl, Ttc7, Hyccin, Acsl, Mtmr6, PIG-F, CG13978, Uvrag, Pisd, Ipp, CG7990, Pi3K21B, Ip6k, PGAP2, Pcyt2, CG33331, CG15111, Arv1, CG5608, PIG-N, Pi4KIIalpha,
IP3K2, Pld, CG15880, frj, CG18135, PIG-V, CG9394, PIG-M, CG6962, CG2201, Vap33, Mppe, rdgA, Agpat1, PGS1, Vps15, PIG-S, CG1309, Pss, PIG-L, PIG-P, Atg6, PIG-Wb, rdgB, Synj,
PIG-B, Pis, Pi3K59F, norpA, CG3632, nes, CG14411, mtm, CG9391, PIG-C, CG5342, CG6707, PIG-Wa, Dgk, iPLA2-VIA, Pi4KIIIalpha, CG42271, sktl, PTPMT1, 5PtaseI, Seipin, Agpat2, CG34384, Atg14, CG32112,
eas, Pcyt1, Pi3K68D, CG7149, Plc21C, Ocrl, Taz, Pi3K92E, PIP5K59B, puml, Pect, PIP4K, PIG-Z, Sac1, CG17027, CG17028, IP3K1, CG4907, CG2818, CG3942, CG6051, CG9784, Cds, bbc, CG15743,
PGAP5, sp3, PIG-H, PIG-A, CG7789, CG6790, sws, CG17029, Dpm1, PGAP3, PIG-G, PIG-U, PIG-K, CG5026, CG6805, CLS, PIG-Q, PIG-O, Pten, CG33116, CG11619, INPP5E

GO term: glycerophospholipid metabolic process
The chemical reactions and pathways involving glycerophospholipids, any derivative of glycerophosphate that contains at least one O-acyl, O-alkyl, or O-alkenyl group attached to the glycerol residue.
Identifier: GO:0006650
Synonyms: glycerophospholipid metabolism; phosphoglyceride metabolic process; phosphoglyceride metabolism
Parent terms: is a phospholipid metabolic process; is a glycerolipid metabolic process
Child terms with annotated genes: GPI anchor metabolic process (31); phosphatidylserine metabolic process (3); phosphatidylethanolamine metabolic process (7); CDP-diacylglycerol metabolic process (2); phosphatidylcholine metabolic process (5); phosphatidylglycerol metabolic process (8); phosphatidic acid metabolic process (8); glycerophospholipid biosynthetic process (89); glycerophospholipid catabolic process (8); phosphatidylinositol metabolic process (39)
